Organism: Saccharomyces cerevisiae S288C
Source: Alliance of Genome Resources disease annotations
Evidence codes: IEA electronic annotation; IMP mutant phenotype; ISS sequence or structural similarity

Associated genes (8):
- PDA1 (pyruvate dehydrogenase (acetyl-transferring) subunit E1 alpha): implicated, IMP PMID:29445841; ISS based on PDHA1 (Hsa) PMID:29445841 | implicated via orthology, IEA based on PDHA1 (Hsa), Pdha1 (Rno)
- PYC2 (pyruvate carboxylase 2): implicated via orthology, IEA based on pyc-1 (Cel)
- PYC1 (pyruvate carboxylase 1): implicated via orthology, IEA based on pyc-1 (Cel)
- PDX1 (Pdx1p): implicated via orthology, IEA based on PDHX (Hsa)
- LIP5 (lipoate synthase): implicated via orthology, IEA based on LIAS (Hsa)
- LAT1 (dihydrolipoyllysine-residue acetyltransferase): implicated via orthology, IEA based on DLAT (Hsa)
- PDB1 (pyruvate dehydrogenase (acetyl-transferring) subunit E1 beta): implicated via orthology, IEA based on PDHB (Hsa)
- PTC5 (type 2C protein phosphatase PTC5): implicated via orthology, IEA based on PDP1 (Hsa)

Disease: pyruvate decarboxylase deficiency
A carbohydrate metabolic disorder characterized by the buildup of lactic acid in the body and a variety of neurological problems and caused by a deficiency of one of the three enzymes in the pyruvate dehydrogenase complex.
Identifier: DOID:3649
Synonyms: ataxia with lactic acidosis; ataxia with lactic acidosis I; deficiency of pyruvic dehydrogenase; intermittent ataxia with abnormal pyruvate metabolism; intermittent ataxia with pyruvate dehydrogenase deficiency; intermittent ataxia with pyruvate dehydrogenase, or decarboxylase deficiency
Parent terms: is a carbohydrate metabolic disorder; is a mitochondrial metabolism disease; is a Pyruvate Metabolism, Inborn Errors; is a Metabolic Brain Diseases, Inborn; is a X-Linked Intellectual Developmental Disorders
